positive regulation of sensory perception of pain
Mus musculus, Gene Ontology annotations

Any process that activates or increases the frequency, rate or extent of sensory perception of pain.

Identifier: GO:1904058
Synonyms: positive regulation of nociception; up regulation of nociception; up regulation of sensory perception of pain; up-regulation of nociception; up-regulation of sensory perception of pain; upregulation of nociception
Parent terms: is a positive regulation of nervous system process; is a regulation of sensory perception of pain
Regulates: positively regulates sensory perception of pain
Aspect: biological process
Evidence codes: IBA biological aspect of ancestor; IEA electronic annotation; IMP mutant phenotype; ISO sequence orthology

Genes annotated directly (2):
- Atpsckmt (ATP synthase C subunit lysine N-methyltransferase): involved in, IMP PMID:29444090; IBA; IEA; ISO
- Nmu (neuromedin U): involved in, ISO; IEA

Genes annotated directly: involved in, ISO (5):
Grm5, Trpv1, Tac1, Tac4, C3
